# negative regulation of lipid storage (GO:0010888)

Organism: Homo sapiens
Source: miEAA, GO Annotations indirect mature

microRNAs (121):
- hsa-miR-17-3p
- hsa-miR-20b-5p
- hsa-miR-3913-5p
- hsa-miR-124-3p
- hsa-miR-192-5p
- hsa-miR-30c-2-3p
- hsa-let-7f-5p
- hsa-miR-34a-5p
- hsa-miR-3122
- hsa-miR-187-3p
- hsa-miR-6788-5p
- hsa-miR-744-3p
- hsa-miR-3135b
- hsa-miR-17-5p
- hsa-miR-9-5p
- hsa-miR-4728-5p
- hsa-miR-143-5p
- hsa-miR-204-5p
- hsa-miR-142-3p
- hsa-miR-215-5p
- hsa-miR-6864-3p
- hsa-miR-149-3p
- hsa-miR-24-3p
- hsa-miR-335-5p
- hsa-miR-203a-3p
- hsa-miR-1-3p
- hsa-miR-4418
- hsa-miR-509-3-5p
- hsa-miR-210-3p
- hsa-miR-3689b-3p
- hsa-miR-125b-5p
- hsa-miR-3972
- hsa-miR-30b-3p
- hsa-miR-3652
- hsa-miR-98-5p
- hsa-miR-146b-5p
- hsa-miR-383-3p
- hsa-let-7c-5p
- hsa-miR-126-3p
- hsa-miR-3689c
- hsa-miR-106a-5p
- hsa-miR-5691
- hsa-miR-320a-3p
- hsa-miR-381-3p
- hsa-miR-548c-3p
- hsa-miR-146a-5p
- hsa-miR-27b-3p
- hsa-miR-125a-3p
- hsa-miR-520d-5p
- hsa-miR-449b-5p
- hsa-miR-6883-5p
- hsa-miR-887-5p
- hsa-miR-431-5p
- hsa-miR-143-3p
- hsa-miR-1184
- hsa-miR-92b-3p
- hsa-miR-3672
- hsa-miR-26a-5p
- hsa-miR-196a-5p
- hsa-miR-30c-1-3p
- hsa-miR-30c-5p
- hsa-miR-5693
- hsa-miR-509-5p
- hsa-miR-450a-1-3p
- hsa-miR-30e-3p
- hsa-miR-149-5p
- hsa-miR-6513-5p
- hsa-miR-891a-5p
- hsa-miR-129-5p
- hsa-miR-5698
- hsa-miR-6805-3p
- hsa-miR-452-5p
- hsa-miR-1202
- hsa-miR-6780a-5p
- hsa-miR-4430
- hsa-miR-107
- hsa-miR-6799-5p
- hsa-let-7b-5p
- hsa-miR-942-5p
- hsa-miR-486-3p
- hsa-miR-4423-5p
- hsa-miR-155-5p
- hsa-miR-7977
- hsa-miR-8055
- hsa-miR-218-5p
- hsa-miR-4284
- hsa-miR-30a-5p
- hsa-miR-7156-3p
- hsa-miR-138-5p
- hsa-miR-6785-5p
- hsa-miR-223-3p
- hsa-miR-365a-3p
- hsa-miR-3689a-3p
- hsa-miR-451a
- hsa-miR-338-3p
- hsa-miR-3194-3p
- hsa-miR-136-5p
- hsa-miR-93-5p
- hsa-miR-130b-3p
- hsa-miR-367-5p
- hsa-miR-27a-3p
- hsa-miR-4252
- hsa-miR-6501-5p
- hsa-miR-130a-3p
- hsa-miR-524-5p
- hsa-miR-19a-3p
- hsa-miR-6779-5p
- hsa-miR-122-5p
- hsa-miR-1264
- hsa-miR-6089
- hsa-miR-34c-5p
- hsa-miR-32-5p
- hsa-miR-504-3p
- hsa-miR-5006-5p
- hsa-miR-1273h-5p
- hsa-miR-449a
- hsa-miR-1267
- hsa-miR-4755-3p
- hsa-miR-7106-5p
- hsa-miR-20a-5p
- hsa-let-7a-5p
